# Respiratory Failure

Organism: Homo sapiens
Source: Harmonizome dataset DisGeNET Gene-Disease Associations
Set type: disease
Association: gene-disease associations curated from genetic association studies
Measurement: genetic association by data aggregation from genome-wide association and other genetic association studies

A lung disease characterized by inadequate gas exchange by the respiratory system. (Human Disease Ontology, DOID_11162)

Genes (314):
CFAP410, IL1RN, FKRP, IBA57, PON2, PLAT, HRAS, ABCA3, CDT1, PDYN, ERBB3, SLC23A1, FLNA, MAPT, PAM, IL3, SELENON, TNRC6C, TLR4, ADRB2, SFTPD, CSF2, BCS1L, TSFM, SCO2,
ATAD1, VAPB, IFNA1, CAPN3, ATXN2, COL6A1, CACNA1S, GLT8D1, MARCHF10, BOLA3, MEGF10, BCHE, NEB, PFN1, PEX6, ELN, LMOD3, TRPM4, CDK2AP2, S100B, KLHL40, IFT80, COX10, GMPPB, HIPK2,
CXCL13, MTM1, FGF1, RPP14, ALK, STAG2, SOD1, FAM20C, FGF2, WFDC2, ITGAM, UNC13A, ORC4, PHOX2B, ORC6, AHCY, PSAP, STMN1, SLC2A10, NEFH, GCG, TBCD, S100A9, SOD2, RUNX2,
SUCLG1, POLB, SFTPB, HCCS, CHMP2B, CPT2, INPP5E, MYOG, GREM1, NFU1, HPS4, GSN, IGF1R, ATXN1, RAPSN, CD19, ITGB2, EML4, SF3B6, POMC, ACCS, OSTM1, CLPB, FSTL1, TRH,
HADHA, POMT1, DOK7, NBN, INVS, CFTR, NDUFAF2, HMOX1, PPARGC1A, GATA2, NFE2L2, MECP2, TBK1, LAMTOR2, ASCC1, FEV, GLE1, BSCL2, ACSS2, NDUFAF3, ANXA11, DMD, MGAM, VCP, POMT2,
MBL2, TAC1, CEBPG, CD40LG, DAO, NDUFB11, SCN4A, NEK1, CSF1R, MATR3, SNURF, OPTN, TK2, ACTA1, UBE3B, PDPN, HTRA2, THBD, FOXM1, PHF14, AGTPBP1, EXOSC8, LARGE1, SQSTM1, ACVR1,
GPX4, ARSL, NABP2, PTPN22, TNF, TBX4, SNX27, CCNF, IL5, DEPP1, CDC6, NOTCH2, SHCBP1, HMGB1, IFIH1, MICOS13, SDHA, FUS, COL12A1, SH2D1A, SURF1, FIG4, ACE, MUC5B, CHAT,
SLC52A2, IGFALS, NPC2, ASXL1, NAXE, COX7B, TNRC6B, ADM, ATOH1, UBQLN2, RYR1, TARDBP, PAEP, TAF15, TTN, LRP4, BICD2, EXOSC9, NDUFS2, SNRPN, GLS, GAA, SCGB1A1, DES, SFTPA1,
PRPH, CALCA, CHRNE, TPM2, CHCHD10, LAMA3, HOXA5, CAMP, PON3, CRYAB, HPSE, HADHB, SPSB1, COMP, SDC1, LRIT1, KLHL41, FLNC, IGHMBP2, OPRM1, PPIG, ARSA, DAG1, BAG3, FBN1,
NKX2-1, COL6A3, ORC1, SLC18A3, SLC6A9, COLQ, UBAP2L, ANG, COX15, COL6A2, SON, ANGPT1, IL6, ACADVL, SMN2, FOXC2, LAMC2, BMI1, IFNA13, AGRN, RNF168, DCTN1, GPT, UCHL1, CXCL8,
COL13A1, TXNRD2, FBLN5, EGFR, IFT81, TMEM70, SUB1, C9orf72, CTSD, PIEZO2, CDC45, HMGA1, LTBP3, VRK1, SLC25A26, VAV1, PLA2G15, TSEN54, SFTPC, PREP, MYRF, LYRM7, EPHA4, PON1, MUC1,
TTF1, TPM3, SI, CHRNB1, TUFM, AK9, NDST1, UNC80, SELE, ACHE, CRP, ZPR1, GMNN, PPP6R2, BDNF, CHRND, MGME1, ALB, LAMB3, SARS1, FOXF1, SARS2, TM7SF2, TRPV4, UCN3,
NDUFS4, CDKN2A, TTR, POR, SMN1, TREM2, MYOT, NDUFB8, ERBB4, CHRNA1, FN1, MUSK, LAMA2, HNRNPA1

Link: https://www.disgenet.org/browser/0/1/0/C1145670
